microRNA set: chr10 67065885 67079881
Species: Rattus norvegicus
Database: miEAA, miRBase Cluster precursor

microRNAs (3):
rno-mir-193a, rno-mir-365, rno-mir-3549
